RBPJ 21746931 CHIPSEQ IB4LCL HUMAN
Homo sapiens, ChEA3, literature ChIP-seq library

Content: genes bound by the factor in one published ChIP-seq study

Putative targets (1799):
AAGAB, AAK1, AARS2, ABCB1, ABCB8, ABCD4, ABHD11, ABITRAM, ABL1, ABRAXAS1, ACP1, ACRBP, ACSS2, ACTA2, ACTB, ACTBL2, ACTC1, ACTG2, ACTR1A, ADAM30, ADAMTS12, ADAMTS7, ADARB1, ADCY6, ADCY9,
ADGRE5, ADO, ADPGK, AEN, AGAP11, AGBL3, AGPAT5, AGRN, AGXT, AIDA, AJUBA, AK2, AKAP5, AKAP8L, AKIRIN1, AKR1B15, AKT2, ALDH16A1, ALDH7A1, ALDH9A1, ALG1L2, ALG6, ALLC, AMPD2, AMT,
AMZ1, AMZ2P1, ANAPC4, ANAPC5, ANGPTL2, ANGPTL6, ANKH, ANKLE1, ANKRD13B, ANKRD30BP2, ANKRD35, ANKRD46, ANKRD50, ANKRD6, ANKRD63, ANO1, ANO9, ANP32D, ANXA7, ANXA8, ANXA8L1, AP1B1P1, AP2A1, AP5M1, APBA3,
APCDD1, APEX1, APOBEC3A, APOBEC3C, AQP12A, ARAP3, ARCN1, ARF1, ARF6, ARFIP1, ARFRP1, ARHGAP17, ARPC5, ARSJ, ART4, ASB18, ASGR1, ASPG, ASPRV1, ASTL, ATAD1, ATAD5, ATG14, ATG16L1, ATP13A3,
ATP1A1, ATP1A3, ATP5F1A, ATP5F1D, ATP5MG, ATP5PO, ATP6V0A2, ATP8B2, ATP8B4, ATRIP, ATXN3, ATXN7L1, AUTS2, AWAT2, AXDND1, AZGP1, B3GNT2, B3GNT3, B3GNT7, B9D2, BABAM1, BACE1, BBS7, BCAS2, BCAT1,
BCKDK, BEND4, BEST2, BHLHE23, BIN1, BLCAP, BLK, BLOC1S1, BMAL1, BMPER, BMPR2, BMS1P4, BPGM, BPIFA1, BPIFA3, BRAF, BRD3OS, BRD4, BRK1, BROX, BTBD2, BTBD6, BTF3P11, BTN2A3P, C1QTNF2,
C1QTNF3, C2CD2, C2CD2L, C2CD3, C2CD4D, C3, C8G, CA7, CACNG2, CACNG5, CALCB, CALHM1, CALHM3, CALHM5, CALM1, CALM2, CALY, CAMK1D, CAMK1G, CAMP, CAMSAP3, CANT1, CAPG, CAPN1, CAPN15,
CAPNS2, CAPSL, CARD11, CARD14, CARD9, CARHSP1, CARMN, CASTOR3P, CATSPER1, CATSPER4, CATSPERB, CAVIN3, CBFB, CBY1, CCAR1, CCDC107, CCDC183, CCDC24, CCDC40, CCDC51, CCDC6, CCDC60, CCDC61, CCDC86, CCR9,
CCT6A2P, CD151, CD177, CD209, CD274, CD300E, CD3D, CD3G, CD44, CD48, CD58, CD82, CD9, CDC23, CDC37, CDC42EP1, CDC45, CDC7, CDCA3, CDCP2, CDH23, CDH24, CDH5, CDHR1, CDK3,
CDK5R2, CDKN1C, CDR2L, CEBPZ, CELF6, CENPS, CEP104, CEP43, CEP57, CEP72, CES1, CFAP92, CFHR4, CFL1P1, CFLAR, CFP, CHD7, CHEK2P2, CHI3L2, CHKA, CHP2, CHRNA3, CHST3, CIB4, CIBAR2,
CIITA, CIMAP1A, CIT, CKLF, CLASP1, CLCC1, CLDN20, CLDN9, CLEC4E, CLIP2, CLPS, CLVS1, CMTM2, CMTR1, CNIH3, CNN2, CNOT12, CNOT6, CNRIP1, CNTN2, COA7, COL16A1, COL20A1, COL28A1, COL2A1,
COL5A1, COL6A3, COPG1, COPS2, COPS7A, COQ6, CORO7, COTL1, COX11, COX16, COX19, CPNE6, CPNE9, CPSF4L, CPXM1, CR1, CR1L, CRAMP1, CRAT, CREB3, CREBL2, CREG2, CRIP1, CRY1, CSDC2,
CSE1L, CSGALNACT2, CSPG4, CSTB, CSTF2, CT45A3, CTDNEP1, CTNNAL1, CTNS, CUL1, CUL4A, CXCL8, CXXC5, CYGB, CYP2D6, CYP2D7, CYP2G1P, CYP2W1, CYP3A43, CYTH3, CYTH4, DACT3, DBNDD2, DCAKD, DCD,
DCSTAMP, DCTN1, DCTN4, DDX11L2, DDX17, DDX27, DDX28, DDX50, DDX56, DEFB116, DEFB134, DEFB135, DEK, DENND1C, DEPDC4, DFFA, DIABLO, DIRC3, DISP1, DKKL1, DLG2, DLGAP1-AS1, DMTF1, DNAAF1, DNAJB6,
DNAJB8, DNAL4, DNASE1L1, DNASE1L3, DNLZ, DNMBP, DNMT1, DNTTIP1, DOCK2, DOCK8, DOLPP1, DPF2, DPH1, DPH3, DRC11, DRC5, DSCC1, DST, DUS2, DUSP1, DUSP11, DUSP14, DUSP16, DUSP22, DYRK2,
E2F2, EAF1, EBF4, ECSCR, EDC3, EDF1, EEF1AKMT2, EEF2K, EEPD1, EFCAB3, EFCAB6, EFHD1, EFNA1, EFNA2, EFS, EGLN1, EGOT, EHBP1L1, EHD1, EI24, EIF2AK3, EIF2S1, EIF3A, EIF3D, EIF3L,
EIF4EBP3, ELAPOR2, ELFN2, ELOA3BP, ELOB, ELOVL5, ELP1, EML3, EN2, ENO2, ENTREP2, EPG5, ERAS, ERG, ERI2, ERMP1, ERRFI1, ESPL1, ETHE1, ETV6, EXOC3, EXOC5, EXOC6, EXOSC2, EXTL2,
F10, F13B, FABP12, FABP3, FAM107B, FAM110D, FAM114A2, FAM120B, FAM156A, FAM161B, FAM163A, FAM163B, FAM184B, FAM209A, FAM238A, FAM3B, FAM53A, FAM76B, FANCF, FARP1, FAS, FASTKD3, FASTKD5, FBH1, FBL,
FBN2, FBN3, FBXL15, FBXO2, FBXO34, FBXO44, FBXO45, FBXW5, FBXW9, FCAR, FCER1A, FCHO1, FCSK, FEM1A, FEM1B, FER1L4, FERMT2, FERMT3, FEV, FEZ1, FFAR3, FGF12, FGFRL1, FIGNL2, FKBP10,
FLNB, FLT1, FMO6P, FN1, FNDC5, FOSL2, FOXF1, FOXN4, FOXRED2, FSD1, FSTL1, FUBP3, FUT2, FUZ, FXYD2, FYN, FZD2, G0S2, G6PC1, GABPB1, GABPB1-IT1, GAL, GALK2, GALNT15, GAPDH,
GARIN1A, GAS2L2, GAS2L3, GAS5, GATAD2A, GATD1, GBA2, GBP1P1, GCC2, GCK, GCLC, GCNT7, GDF11, GET4, GFM1, GFUS, GGA1, GGCX, GGH, GIT1, GJD4, GLIPR1L2, GLYATL1, GLYCTK, GM2A,
GMCL2, GMPR, GNA15, GNAI2, GNB3, GNG2, GNGT1, GNLY, GOLGA6D, GOSR2, GP1BB, GP5, GPAA1, GPHA2, GPI, GPKOW, GPM6B, GPR146, GPR155, GPR162, GPR174, GPR19, GPR21, GPR45, GPRIN1,
GRAMD2A, GRAPL, GRIN2D, GRIP2, GRK2, GRK5, GRK6, GRM4, GRWD1, GSS, GSTM1, GSTT1, GSTT4, GTF2E2, GTF3A, GTPBP4, GTSE1, GTSE1-DT, GUCA1A, GUCY2C, GUK1, GZMM, H1-10, H1-5, H2AC15,
H2BC15, H3C7, H4C7, HABP4, HACD2, HAUS1, HBA1, HBA2, HDAC3, HDAC6, HDHD2, HEATR6, HELQ, HERC4, HERPUD2, HHEX, HIBADH, HIPK1, HIPK4, HIVEP2, HIVEP3, HLX, HM13, HNRNPKP3, HNRNPLL,
HOMEZ, HORMAD2, HOXB8, HOXC13, HOXC4, HOXC5, HOXC6, HPCAL4, HPSE, HSD17B1, HSDL1, HSP90AB4P, HSPA2, HSPB9, HTR2B, HTR3B, HTT, HUS1B, HYAL1, IAH1, IBA57, ICAM1, ICAM4, ICAM5, IDI2,
IFI16, IFIT3, IFITM3, IFITM5, IFNA2, IFNAR2, IFT140, IFT43, IFT88, IGF1, IGFBP2, IGFL1, IGIP, IGLL5, IGLON5, IGSF22, IKBKB, IL12RB1, IL13, IL17B, IL18, IL27, IL32, IL4R, IL7R,
ILK, ING4, INO80, INPP5B, INPP5E, IQCC, IQCH, IQCN, IQGAP2, IQUB, IRF1, IRF6, ISL2, ISOC2, ISX, ITGA5, ITGAM, ITIH4, ITPRIPL1, ITPRIPL2, IWS1, IZUMO2, IZUMO4, JAK2, JMY,
JOSD1, JOSD2, JPT2, JUN, KALRN, KCNA3, KCNC4, KCNH4, KCNJ13, KCNJ14, KCNK16, KCNK17, KCNN1, KCNN3, KCNQ2, KCNS2, KCNT1, KCNV2, KCP, KCTD16, KCTD19, KCTD20, KDELR1, KIAA0586, KIAA1614,
KIAA2013, KIF26A, KIFBP, KIR3DX1, KLF10, KLF3, KLF3-AS1, KLHDC8A, KLHL20, KLHL22, KLHL23, KLHL36, KLHL5, KLK5, KLRC2, KLRK1, KMT2A, KPNA3, KPNA6, KPRP, KRABD4, KREMEN2, KRT10, KRT12, KRT17,
KRT222, KRT23, KRT35, KRT39, KRT81, KRTCAP2, L3MBTL1, LACRT, LAIR2, LALBA, LAMA5, LAMC1, LCE1A, LCE1B, LCE2C, LCE3C, LCE6A, LCMT2, LCN1, LCN9, LCT, LELP1, LENEP, LENG1, LENG8,
LENG9, LEP, LEPROTL1, LHFPL7, LIF, LILRA1, LILRA2, LILRB2, LILRP2, LIN28A, LINC00029, LINC00208, LINC00235, LINC00299, LINC00303, LINC00323, LINC02598, LIPA, LIPJ, LIPK, LIPM, LITAF, LMNA, LMNB1, LMOD2,
LOXHD1, LOXL1, LPAR5, LPCAT1, LPCAT2, LPCAT4, LPIN1, LRFN4, LRP2BP, LRP6, LRRC15, LRRC3, LRRC36, LRRC37B, LRRC43, LRRC52, LRRC55, LRRIQ1, LSP1, LTBP2, LTBP3, LTF, LY75, LY86, LYPD1,
LYPLA2, LYZL2, LZIC, LZTFL1, MAF1, MAGOHB, MAMSTR, MAN2B1, MANBA, MAP1S, MAP2K5, MAP3K11, MAP3K5, MAP4, MAP7D1, MAPDA, MAPK15, MAPK8IP1, MAPKAPK5, MARCO, MARS2, MAT2A, MATCAP1, MATK, MATN3,
MAU2, MBD3L2, MBTPS1, MCOLN3, MCPH1, MDFI, MEAK7, MED12L, MED25, MED6, MED7, MEG8, MELTF, METTL27, METTL6, MFAP3, MFN2, MFSD12, MFSD6, MFSD6L, MIGA2, MILR1, MIR1178, MIR1181, MIR1200,
MIR1205, MIR1227, MIR1253, MIR1287, MIR1292, MIR147A, MIR181C, MIR181D, MIR1909, MIR192, MIR193B, MIR203A, MIR203B, MIR210, MIR214, MIR216B, MIR2909, MIR3120, MIR3173, MIR3182, MIR32, MIR320A, MIR33A, MIR3654, MIR365A,
MIR3679, MIR375, MIR377, MIR3921, MIR3935, MIR3939, MIR3944, MIR4265, MIR4278, MIR4289, MIR431, MIR4316, MIR433, MIR4434, MIR4443, MIR4446, MIR4465, MIR4471, MIR4489, MIR4511, MIR4513, MIR4635, MIR4657, MIR4665, MIR4667,
MIR4674, MIR4695, MIR4703, MIR4716, MIR4717, MIR4733, MIR4742, MIR4749, MIR4752, MIR4756, MIR4800, MIR486-1, MIR487A, MIR496, MIR516B2, MIR518C, MIR519C, MIR520G, MIR524, MIR541, MIR548AN, MIR548I2, MIR550A1, MIR550B1, MIR551A,
MIR589, MIR630, MIR639, MIR650, MIR655, MIR671, MIR767, MIR769, MIR922, MIR92B, MLF1, MLH3, MLLT10, MLLT10P1, MMRN2, MN1, MNAT1, MORF4L1, MOV10, MPG, MRGPRF, MRPL4, MRPL43, MRPL46, MRPL54,
MRPL9, MRPS11, MRPS18A, MRPS18C, MS4A10, MST1R, MTA1, MTAP, MTFMT, MTHFD1, MTHFD2, MTMR12, MTRR, MTUS1, MUC1, MUC5B, MX2, MXD3, MYBPC3, MYD88, MYH6, MYH7, MYH7B, MYH9, MYL12A,
MYLK, MYLK2, MYLK3, MYO7A, MYSM1, NAA15, NAA16, NAA40, NABP2, NANOS2, NANOS3, NAV1, NAV2, NBPF6, NCAPH, NDRG1, NDUFA3, NDUFC1, NDUFS8, NEDD9, NEK10, NEURL1, NF1, NFASC, NFS1,
NFU1, NIF3L1, NKD2, NKPD1, NLRP6, NMNAT1, NMRK2, NMT1, NONO, NOP2, NOP56, NOSIP, NOTCH1, NPIPB3, NPPA, NPPB, NR2C1, NRARP, NTHL1, NTM, NTN3, NTPCR, NTSR2, NUB1, NUBP1,
NUDT17, NUMBL, NUP98, NYX, OAZ3, ODAD3, OGDH, OGT, OLFML1, OMA1, OPALIN, OR10G2, OR10J3, OR13C5, OR1F1, OR2B2, OR2V2, OR2Y1, OR4C6, OR51V1, OR52B6, OR52E4, OR5B3, OR5M9, OR6C3,
OR6C4, OR6C65, OR6C75, OR6K2, OR8A1, OR8B2, OR8G1, OR8G5, ORAI2, ORC2, ORMDL3, OSCAR, OSGEP, OSGIN1, OTOL1, OTUB1, OVCA2, OXNAD1, P2RX5, P2RY11, P2RY2, P3H3, P3H4, P4HTM, PACRGL,
PACS1, PADI2, PAEP, PAFAH1B2, PALM2AKAP2, PANK4, PAQR7, PARP1, PATE3, PCDHGC5, PCGF3, PCID2, PCNA, PCNX3, PDCD1LG2, PDE4C, PDE6C, PDLIM3, PDLIM4, PEF1, PELI1, PEX14, PFDN1, PFKM, PGAP1,
PGAP2, PGBP, PGD, PGGHG, PGLYRP1, PGPEP1, PHACTR1, PHACTR2, PHF20, PI4KAP1, PIAS1, PIGM, PIH1D1, PIK3C2B, PIK3R2, PISD, PITHD1, PITPNB, PITPNM2, PKN1, PKNOX1, PLA2G4D, PLAGL2, PLCD1, PLD3,
PLD4, PLEK2, PLEKHG4, PLEKHH1, PLEKHM3, PLEKHN1, PLEKHO2, PLG, PLK1, PLPBP, PLXND1, PMM2, PMP2, PMVK, PNKP, PNPLA1, PNPLA6, POFUT1, POFUT3, POGK, POLB, POLD1, POLE3, POLR2F, POLR2M,
POLR3C, POLR3D, POLRMT, POM121L10P, POMP, POP7, POPDC1, POTED, POU5F1P3, POU5F1P4, PPAN, PPARGC1B, PPCS, PPDPF, PPIAL4G, PPIEL, PPM1N, PPME1, PPP1CA, PPP1R12C, PPP1R14B, PPP1R16A, PPP1R1A, PPP1R2, PPP1R3G,
PPP4C, PPP4R3A, PPP6R3, PRAF2, PRDM12, PRDX1, PRDX3, PRDX6, PRKACG, PRKCSH, PRLH, PRLR, PRM2, PRMT1, PRMT7, PROC, PRPF31, PRPF8, PRPS1, PRPSAP1, PRPSAP2, PRR5, PRRC2C, PRRG2, PRRX1,
PRSS1, PRSS16, PRSS30P, PRSS36, PRSS53, PRSS57, PRTFDC1, PRTN3, PRXL2B, PSMA3, PSMB1, PSMC3IP, PSMC4, PSME3IP1, PSME4, PSMF1, PSPN, PTCH1, PTGER1, PTK6, PTN, PTPA, PTPN12, PTPRA, PTPRJ,
PXDNL, PXN, PXT1, PYGB, PYGL, PYHIN1, QRSL1, QSOX2, RAB12, RAB31, RAB38, RAB40C, RAB43, RAB8B, RAD52, RAMAC, RAPGEF2, RAPGEFL1, RASA1, RASGRF1, RASSF10, RASSF3, RBM17, RBM45, RBM8A,
RBP7, RBSN, RCBTB1, RDH12, RECQL5, RELL2, RETREG3, REXO1, RFESD, RFPL1, RFX2, RFX7, RGL1, RGL3, RGP1, RGPD4, RGS1, RGS14, RGS4, RHBDF1, RHBDL1, RHBDL3, RHCE, RHOG, RHOT1,
RIN1, RIN2, RINT1, RIPK4, RMRP, RNASEH2A, RNASEH2B, RNF113B, RNF115, RNF121, RNF144A, RNF151, RNF175, RNF182, RNF220, RNF4, RNF41, RNGTT, ROBO3, ROM1, ROMO1, RORC, RP1, RP9, RPF2,
RPGRIP1, RPL18A, RPL23A, RPL23AP32, RPL35, RPL35A, RPL37, RPL6, RPL7L1, RPLP2, RPS10P7, RPS25, RPS26, RPS7, RRAD, RRAGD, RRP1, RRP15, RRP8, RSPH4A, RSPO1, RSPRY1, RTN2, RTN4IP1, RTN4R,
RTN4RL1, RTP2, RUSC1, RXFP2, S100A10, S100A6, S100A7, S100A7P3, S100A8, S1PR5, SAA1, SACK1F, SALL2, SAP30BP, SAT2, SAV1, SCAF11, SCAF4, SCAND3, SCARNA4, SCCPDH, SCG2, SCGB1D4, SCGB2A2, SCN2A,
SCRT1, SCYL2, SDHAP3, SDHD, SEMA3B, SEMA6C, SENP1, SERINC2, SERINC5, SERPINB1, SERPINB6, SERTAD1, SET, SFRP2, SGCG, SGSH, SH2D6, SH3BP1, SH3GLB2, SH3YL1, SHARPIN, SHC2, SHCBP1L, SHISAL2A, SHKBP1,
SHPK, SHROOM3, SIGLEC8, SIGMAR1, SIN3A, SIRPB1, SIRT5, SIRT6, SIT1, SIX4, SIX6, SLAMF8, SLC12A9, SLC14A1, SLC16A10, SLC17A7, SLC17A8, SLC17A9, SLC19A3, SLC22A10, SLC22A20P, SLC23A3, SLC25A2, SLC25A22, SLC25A38,
SLC25A41, SLC25A42, SLC26A11, SLC26A6, SLC26A9, SLC29A2, SLC2A10, SLC30A3, SLC30A7, SLC30A8, SLC35C1, SLC35F4, SLC38A4, SLC39A3, SLC39A5, SLC41A3, SLC45A3, SLC45A4, SLC5A12, SLC5A6, SLC5A7, SLC6A6, SLC6A7, SLC71A1, SLC75A1,
SLC7A1, SLC7A4, SLC7A5, SLC7A6OS, SLC7A8, SLC9A3, SLFN12, SLU7, SMAD5, SMAD7, SMARCA2, SMARCB1, SMARCE1, SMCR5, SMOC1, SMTNL2, SNAPC4, SNCG, SND1, SNHG15, SNORA51, SNORA52, SNORA68, SNORA71C, SNORA80E,
SNORD105, SNORD105B, SNORD110, SNORD42A, SNORD42B, SNORD44, SNORD47, SNORD4A, SNORD4B, SNORD56, SNORD57, SNORD72, SNORD74, SNORD75, SNORD76, SNORD77, SNORD78, SNORD79, SNORD80, SNORD81, SNORD83A, SNORD83B, SNORD86, SNORD98, SNRNP35,
SNRPD1, SNRPE, SNX21, SNX27, SNX33, SOHLH1, SOX15, SP2, SPAG4, SPAG6, SPATA2, SPATA8, SPC24, SPDYE3, SPEN, SPIDR, SPIN2A, SPON2, SPP1, SPPL2A, SPRR1A, SPRR2A, SPRR2B, SPRR2C, SPRR2D,
SPTSSA, SRMS, SRRM3, SRRM4, SRSF1, SSBP4, SSC5D, SSR4P1, SSTR4, ST3GAL1, ST3GAL2, ST3GAL3, ST3GAL5, STAM2, STAMBPL1, STAP2, STAR, STARD3, STK11, STK32C, STK38, STOML2, STUB1, STX18, STX18-AS1,
STXBP4, SUFU, SUGP1, SULT6B1, SUMF1, SUV39H2, SVOP, SYNGR2, SYNGR3, SYNJ2BP, SYNPO, SYNRG, SYT12, TAAR8, TAB1, TACR2, TACR3, TACSTD2, TAF15, TAFAZZIN, TAGAP, TANGO6, TAOK2, TARM1, TARS1,
TAS2R46, TBC1D10A, TBC1D10C, TBC1D16, TBC1D22B, TBC1D23, TBC1D3B, TBC1D5, TBP, TBX10, TBX6, TCERG1, TCF20, TCIRG1, TCP11, TCP11L2, TEAD1, TEAD2, TECR, TENT2, TESK1, TEX15, TF, TFPI2, TFPT,
TGFB2, TGFB3, TGFBR1, TGM2, TGM5, THAP3, THOC5, THTPA, TIGD4, TIGD7, TIMM13, TIMM8B, TIMM9, TIPRL, TJAP1, TK2, TLE3, TLK1, TLN1, TLR2, TLR6, TLR7, TLR8, TLX2, TM6SF1,
TM6SF2, TM7SF2, TMA7, TMCC3, TMED4, TMED6, TMEM132A, TMEM141, TMEM150A, TMEM163, TMEM170B, TMEM179, TMEM186, TMEM192, TMEM217, TMEM219, TMEM233, TMEM41A, TMEM54, TMEM81, TMEM86A, TMEM9, TMEM91, TMOD4, TMPRSS2,
TMPRSS4, TNFRSF10A, TNFRSF14, TNFRSF18, TNFRSF1A, TNFRSF21, TNFRSF8, TNFSF14, TNFSF9, TNIP2, TNNI3K, TNP2, TNRC6C, TOP2A, TOR1B, TOX2, TP53BP2, TP53TG5, TPSAB1, TPX2, TRAF3IP3, TRAPPC4, TRAPPC5, TREX2, TRIB1,
TRIB3, TRIM16L, TRIM37, TRIM4, TRIM47, TRIM65, TRIM8, TSC2, TSC22D4, TSGA13, TSNAX, TSPAN14, TSPAN16, TSPAN19, TTC28, TTC9B, TTLL6, TTPA, TTYH2, TUBA4A, TUBA4B, TUBB4A, TUBG1, TUSC2, TVP23A,
TXNDC15, TXNIP, TXNRD3, TYSND1, UBALD2, UBAP2L, UBE2A, UBE2E1, UBE2Q2, UBE2S, UBE4A, UBL4B, UBLCP1, UBOX5, UBXN4, UFD1, UGGT1, UHRF1, ULBP2, UNG, UQCR11, USHBP1, USP17L9P, USP24, USP32,
USP39, USP48, USP49, UTF1, VAMP4, VAMP5, VAV2, VDAC3, VENTX, VHL, VIL1, VPS13B, VPS25, VPS45, VRTN, WASF2, WASL, WBP2, WDFY2, WDR53, WDR54, WDR83, WDR83OS, WDR97, WEE1,
WFDC1, WFDC3, WFIKKN1, WFS1, WHAMMP2, XAB2, XIRP1, XKR8, XPOT, YAP1, YIPF5, YJU2B, YPEL3, YPEL4, YTHDF3, ZAR1, ZBTB10, ZBTB37, ZBTB41, ZBTB7A, ZC3H4, ZCCHC3, ZDHHC14, ZDHHC19, ZDHHC23,
ZFAND2B, ZMAT2, ZMYM2, ZMYND12, ZNF112, ZNF195, ZNF205-AS1, ZNF224, ZNF227, ZNF251, ZNF281, ZNF292, ZNF347, ZNF366, ZNF385A, ZNF407, ZNF414, ZNF436, ZNF444, ZNF48, ZNF483, ZNF493, ZNF525, ZNF546, ZNF57,
ZNF579, ZNF583, ZNF609, ZNF616, ZNF625, ZNF626, ZNF628, ZNF695, ZNF696, ZNF706, ZNF732, ZNF75A, ZNF764, ZNF775, ZNF780B, ZNF786, ZNF827, ZNHIT2, ZP2, ZPBP2, ZSCAN21, ZSCAN23, ZSCAN5A, ZSWIM4
